Organism: Drosophila melanogaster
Source: FlyEnrichr library GO Biological Process GeneRIF Predicted zscore
Set type: genes predicted for the term from their co-expression with genes already linked to it

Genes (45):
Sec6, Nup154, Cdc42, Iswi, mei-41, blanks, BubR1, Pi3K92E, cpb, loco, Ge-1, dos, step, Pngl, AlaRS, pav, mst, ncd, cmet, Nup214, Eb1, Klp61F, cpa, Map205, ena,
pds5, RNaseZ, Rip11, PPO3, TER94, SMC1, scny, Vang, emb, CG3251, rod, Spc105R, sti, Phf7, Akt, yata, scra, Cul4, AGO2, Sym

Gene list: meiosis I cytokinesis (GO:0007110)
